Phenotype: whole organism
Organism: Danio rerio
Source: ZFIN single-gene phenotypes, by affected structure or process (part 12 of 15)
Aspect: zebrafish anatomy
Further genes annotated only to more specific terms: 4075
Anatomical structure that is an individual member of Danio rerio.
Identifier: ZFA:0001094
Synonyms: multi-cellular organism
Parent terms: is a anatomical structure
Child terms with annotated genes: male organism (192); female organism (191); compound organ (5034); embryonic structure (906); organism subdivision (4720); anatomical system (6111); portion of organism substance (709); cell (3146)

Genes whose perturbation gives this phenotype, continued:
- slm: (viability) slm<tm132c/tm132c> ZDB-PUB-970210-34; (lethal (sensu genetics)) slm<tm221/tm221> ZDB-PUB-060503-2; (bent) slm<tt208/tt208> ZDB-PUB-060503-2; 8 more
- gart: (dead) gart<hi3526bTg/hi3526bTg> ZDB-PUB-090706-19
- bcs1l (BCS1 ubiquinol-cytochrome c reductase complex chaperone): (decreased amount) ia4Tg + MO1-bcs1l ZDB-PUB-190822-12; (decreased length) WT + MO1-bcs1l ZDB-PUB-190822-12; (decreased length) ia4Tg + MO1-bcs1l ZDB-PUB-190822-12; 1 more
- tmprss4a (transmembrane serine protease 4a): (structure) WT + MO1-tmprss4a ZDB-PUB-110613-35; (structure) WT + MO2-tmprss4a ZDB-PUB-110613-35; (viability) WT + MO1-tmprss4a ZDB-PUB-110613-35; 3 more
- sema6a: (increased amount) WT + MO1-sema6a ZDB-PUB-170426-4
- ikzf1: (decreased amount) ikzf1<t24980/t24980> ZDB-PUB-221211-5; (increased amount) ikzf1<t24980/t24980> ZDB-PUB-221211-5; (increased amount) ikzf1<fr105/fr105> ZDB-PUB-221211-5; 1 more
- unm_ta76a: (shape) unm_ta76a<ta76a> ZDB-PUB-060503-2
- tdp1: (phosphodiesterase activity, acting on 3'-phosphoglycolate-terminated DNA strands absent process) tdp1<sh475/sh475> ZDB-PUB-210131-4; (phosphodiesterase activity, acting on 3'-phosphoglycolate-terminated DNA strands absent process) tdp1<sh475/+>; tdp1<sh476/+> ZDB-PUB-210131-4; (decreased amount) tdp1<sh475/sh475> ZDB-PUB-210131-4
- dre-mir-21-2: (decreased amount) AB + MO1-dre-mir-21-2 + MO3-dre-mir-21-2 ZDB-PUB-170624-11
- tfec: (decreased life span) tfec<ug103/ug103> ZDB-PUB-160713-4
- elmo1: (decreased amount) elmo1<zf3695/zf3695>; y1Tg ZDB-PUB-220726-21; (axis curved) elmo1<kbc1/kbc1> ZDB-PUB-190605-10; (decreased amount) elmo1<szy103/szy103> ZDB-PUB-220108-4; 4 more
- tlr2: (glycerate decreased amount) tlr2<sa19423/sa19423> (AB/TL) ZDB-PUB-230226-40; (leucine increased amount) tlr2<sa19423/sa19423> (AB/TL) ZDB-PUB-230226-40; (lactate increased amount) tlr2<sa19423/sa19423> (AB/TL) ZDB-PUB-230226-40; 13 more
- trl: (lethal (sensu genetics)) trl<ts225/ts225> ZDB-PUB-060503-2
- bcl11ba: (increased amount) WT + MO1-bcl11ba ZDB-PUB-161215-12
- slc35b2: (lethal (sensu genetics)) slc35b2<to216z/to216z> ZDB-PUB-060503-2; (anterior-posterior axis dwarf-like) slc35b2<to216z/to216z> ZDB-PUB-110110-31; (viability) slc35b2<to216z/to216z> ZDB-PUB-970210-36
- abcc8: (insulin increased amount) abcc8<sa15863/sa15863> ZDB-PUB-240405-6; (glucose decreased amount) abcc8<sa15863/sa15863> ZDB-PUB-240405-6
- fstl1b: (dorsal/ventral pattern formation disrupted) WT + MO6-fstl1b ZDB-PUB-241208-18; (curved) WT + MO6-fstl1b ZDB-PUB-241208-18; (decreased amount) WT + MO6-fstl1b ZDB-PUB-241208-18
- mta3: (decreased length) WT + MO1-mta3 ZDB-PUB-091101-28; (curved ventral) WT + MO1-mta3 ZDB-PUB-091101-28
- f3a: (anterior-posterior axis decreased length) TU + MO1-f3a ZDB-PUB-220408-2
- polr1c: (increased amount) AB + MO2-polr1c ZDB-PUB-171113-1; (decreased amount) polr1c<hi1124Tg/hi1124Tg> ZDB-PUB-160315-7; (increased amount) polr1c<hi1124Tg/hi1124Tg> ZDB-PUB-160725-1; 1 more
- spb: (lethal (sensu genetics)) spb<te374/te374> ZDB-PUB-060503-2; (necrotic) spb<te374/te374> ZDB-PUB-060503-2; (necrotic) spb<to43/to43> ZDB-PUB-060503-2; 4 more
- tonsl: (decreased length) tonsl<b1347/b1347> ZDB-PUB-190219-5; (decreased size) tonsl<b1348/b1348> ZDB-PUB-190219-5; (decreased length) tonsl<b1348/b1348> ZDB-PUB-190219-5; 3 more
- cep20: (decreased life span) cep20<zf3083/zf3083> ZDB-PUB-181127-82; (increased curvature) AB + MO2-cep20 ZDB-PUB-181127-82; (increased curvature) AB + MO1-cep20 ZDB-PUB-181127-82; 1 more
- sbno2a: (rough) WT + MO1-sbno2a ZDB-PUB-111011-8
- dre-mir-132-1: (decreased amount) AB + MO1-dre-mir-132-1 ZDB-PUB-170422-7; (decreased amount) AB + MO3-dre-mir-132-1 ZDB-PUB-160308-9
- otud5a: (decreased size) AB + MO1-otud5a ZDB-PUB-100105-30
- slc39a14 (solute carrier family 39 member 14): (intracellular manganese ion homeostasis decreased process quality) slc39a14<u801/u801> (AB) ZDB-PUB-160528-7; (decreased amount) slc39a14<u801/u801> ZDB-PUB-220507-4; (decreased amount) slc39a14<u801/u801> (AB) ZDB-PUB-160528-7; 1 more
- ikbkg (inhibitor of nuclear factor kappa B kinase regulatory subunit gamma): (lethal (sensu genetics)) ikbkg<c220Gt/c220Gt> (AB) ZDB-PUB-070310-4; (curved) ikbkg<c220Gt/c220Gt> (AB) ZDB-PUB-070310-4
- rragca: (viability) rragca<xu087/xu087> (WIK) ZDB-PUB-210603-33; (decreased weight) rragca<xu087/xu087> (WIK) ZDB-PUB-210603-33
- cd248a: (decreased amount) cd248a<ouc301/ouc301> (AB) ZDB-PUB-220921-5; (increased amount) cd248a<ouc301/ouc301> (AB) ZDB-PUB-220921-5; (decreased length) cd248a<cc11/cc11> ZDB-PUB-250318-14
- shank3a: (dead) WT + MO2-shank3a ZDB-PUB-150418-11
- tnnt2c: (immobile) WT + MO1-tnnt2c ZDB-PUB-110124-2
- mks1: (decreased life span) WT + MO2-mks1 ZDB-PUB-080311-9; (decreased length) WT + MO2-mks1 ZDB-PUB-080311-9; (dead) mks1<uab12/uab12> (AB) ZDB-PUB-221220-6; 1 more
- doy: (increased length) doy<mi234/mi234> ZDB-PUB-070427-17; (dead) doy<mi234/mi234> ZDB-PUB-070427-17
- snapc3: (increased amount) snapc3<t26426/t26426> ZDB-PUB-161124-3
- tpp1: (degenerate) tpp1<sa11/sa11> ZDB-PUB-100504-26; (dead) tpp1<sa11/sa11> ZDB-PUB-130423-4
- cdk1: (shape) cdk1<hi3235Tg> ZDB-PUB-060503-2; (decreased amount) cdk1<tju1/tju1> (TU) ZDB-PUB-210410-2; (bent) cdk1<hi3235Tg> ZDB-PUB-060503-2; 3 more
- tnni1b: (decreased amount) tnni1b<zf3081/zf3081> ZDB-PUB-180726-6; (decreased life span) tnni1b<zf3081/zf3081> ZDB-PUB-180726-6
- rtf1: (decreased length) rtf1<kt641/kt641> ZDB-PUB-070907-8; (curved ventral) rtf1<kt641/kt641> ZDB-PUB-070907-8
- ca5a (carbonic anhydrase 5a): (necrotic) ca5a<hu8653/hu8653> ZDB-PUB-120706-2
- itga6a: (decreased length) WT + MO1-itga6a + MO2-itga6a ZDB-PUB-121120-13
- adora2ab: (morphology) WT + MO1-adora2ab ZDB-PUB-180113-17; (decreased life span) WT + MO1-adora2ab ZDB-PUB-180113-17; (decreased amount) WT + MO1-adora2ab ZDB-PUB-180113-17
- otg: (lymphocyte neoplastic, malignant) otg<z103/z103>; cz2Tg/cz2Tg (WIK) ZDB-PUB-090616-53; (lymphoid progenitor cell increased amount) otg<z103/z103>; cz2Tg/cz2Tg (WIK) ZDB-PUB-090616-53
- s1pr2: (lethal (sensu genetics)) s1pr2<te273/te273> ZDB-PUB-060503-2; (lethal (sensu genetics)) s1pr2<m93/m93> ZDB-PUB-060503-2
- hbegfa: (increased amount) hbegfa<bns189/+> ZDB-PUB-190405-15; (decreased amount) hbegfa<bns189/bns189> ZDB-PUB-190405-15; (increased amount) hbegfa<bns189/bns189> ZDB-PUB-190405-15; 1 more
- unm_tg226: (shape) unm_tg226<tg226> ZDB-PUB-060503-2
- med13b: (anterior-posterior axis increased curvature) AB + MO2-med13b ZDB-PUB-140820-1
- shank3b: (decreased velocity) shank3b<fdu201/fdu201> (TU) ZDB-PUB-180406-5; (decreased life span) shank3b<fdu201/fdu201> (TU) ZDB-PUB-180406-5
- alas2 (5'-aminolevulinate synthase 2): (viability) alas2<tb223/tb223> ZDB-PUB-970210-27
- mir30a: (decreased amount) s883Tg + MO4-mir30a ZDB-PUB-200214-3
- col8a1a (collagen, type VIII, alpha 1a): (axis shortened) col8a1a<m531/m531> ZDB-PUB-140210-27; (axis shortened) WT + MO2-col8a1a ZDB-PUB-140210-27; (axis shortened) col8a1a<vu41/vu41> ZDB-PUB-140210-27
- hyd: (quality) hyd<m205> (AB) ZDB-PUB-060503-2; (decreased length) hyd<m205/m205> (AB) ZDB-PUB-970210-31
- kon: (viability) kon<tc230/tc230> ZDB-PUB-970210-9; (movement behavioral quality) kon<tc230/tc230> ZDB-PUB-970210-9; (lethal (sensu genetics)) kon<tc230/tc230> ZDB-PUB-060503-2
- celsr1a: (decreased life span) celsr1a<t31786/t31786> (TU) ZDB-PUB-200128-13; (degenerate) celsr1a<t31786/t31786> (TU) ZDB-PUB-200128-13; (morphology) celsr1a<t31786/t31786> (TU) ZDB-PUB-200128-13
- supt5h: (increased amount) supt5h<m806/m806> ZDB-PUB-160816-12; (dead) supt5h<fh20/fh20> ZDB-PUB-050930-13; (decreased amount) supt5h<m806/m806> ZDB-PUB-160816-12; 1 more
- gbx1: (shape) WT + MO2-gbx1 ZDB-PUB-090407-14; (necrotic) WT + MO2-gbx1 ZDB-PUB-090407-14; (shape) WT + MO1-gbx1 ZDB-PUB-090407-14; 1 more
- vdrb: (decreased pigmentation) AB + MO2-vdrb ZDB-PUB-160818-14
- abcd1: (decreased amount) abcd1<sa509/+> ZDB-PUB-170916-8; (decreased amount) abcd1<sa509/sa509> ZDB-PUB-170916-8; (cholesterol increased amount) WT + MO1-abcd1 ZDB-PUB-170214-198; 5 more
- rspo1: (decreased amount) WT + MO3-rspo1 ZDB-PUB-170115-5
- tmprss6: (decreased size) WT + MO1-tmprss6 ZDB-PUB-110207-19; (decreased pigmentation) WT + MO1-tmprss6 ZDB-PUB-110207-19
- dhv: (bent) dhv<mi144> ZDB-PUB-060503-2
- foxe3: (decreased amount) foxe3<s4001/s4001> (EKW) ZDB-PUB-180502-17; (increased amount) foxe3<s4001/s4001> (EKW) ZDB-PUB-180502-17
- exoc5: (decreased life span) exoc5<sa23168/sa23168> ZDB-PUB-190808-9; (decreased amount) exoc5<sa23168/sa23168> ZDB-PUB-190808-9; (decreased amount) exoc5<sa23168/sa23168> ZDB-PUB-190303-5; 4 more
- fgfbp2b: (anterior-posterior axis curved) AB + MO1-fgfbp2b ZDB-PUB-140821-3
- gdf3: (dorsal region absent) gdf3<pr05/pr05> ZDB-PUB-171117-7; (dorsal region absent) gdf3<pr05/+> ZDB-PUB-171117-7; (ventral region increased amount) gdf3<pr05/pr05> ZDB-PUB-171117-7; 10 more
- fars2: (viability) AB + MO2-fars2 ZDB-PUB-220708-3; (dead) AB + MO1-fars2 ZDB-PUB-220708-3; (viability) AB + MO1-fars2 ZDB-PUB-220708-3; 5 more
- rps20: (decreased length) rps20<la029651Tg/la029651Tg> ZDB-PUB-180607-7
- lrrc10: (dead) AB + MO1-lrrc10 ZDB-PUB-070711-20
- unm_tl43f: (uncoordinated) unm_tl43f<tl43f/tl43f> ZDB-PUB-970210-19
- unm_tj2a: (shape) unm_tj2a<tj2a> ZDB-PUB-060503-2
- lpla: (hemoglobin decreased amount) lpla<sd51/sd51> (AB) ZDB-PUB-180405-10; (lipid increased amount) lpla<sd51/sd51> (AB) ZDB-PUB-180405-10; (increased amount) lpla<sd51/sd51> (AB) ZDB-PUB-180405-10
- nup54: (wholly ventralized) AB + MO1-nup54 ZDB-PUB-150122-7
- coasy: (decreased amount) mw29Tg + MO1-coasy ZDB-PUB-161129-5; (wholly dorsalized) AB + MO1-coasy ZDB-PUB-161129-5
- acsl4a: (wholly dorsalized) WT + MO2-acsl4a ZDB-PUB-140210-23; (wholly dorsalized) WT + MO1-acsl4a ZDB-PUB-140210-23
- ankk1: (decreased amount) ankk1<qm3/qm3> (TU) ZDB-PUB-220226-24; (decreased amount) ankk1<qm3/+> (TU) ZDB-PUB-220226-24; (increased amount) ankk1<qm3/+> (TU) ZDB-PUB-220226-24; 1 more
- rpl3: (quality) rpl3<hi2437Tg> ZDB-PUB-060503-2
- psd2: (decreased size) WT + MO1-psd2 ZDB-PUB-151109-1
- nphp4: (curved) WT + MO4-nphp4 ZDB-PUB-120503-24; (curved ventral) WT + MO3-nphp4 + MO4-tp53 ZDB-PUB-110602-26; (curved ventral) li1Tg + MO3-nphp4 + MO4-tp53 ZDB-PUB-110602-26; 3 more
- fgf21 (fibroblast growth factor 21): (decreased amount) AB + MO1-fgf21 ZDB-PUB-121206-1
- foxn1: (decreased amount) foxn1<ioz112/ioz112> ZDB-PUB-200822-23; (decreased amount) foxn1<fr107/fr107> (TU) ZDB-PUB-231002-57
- pup: (viability) pup<tm9a/tm9a> ZDB-PUB-970210-32; (lethal (sensu genetics)) pup<tm88a/tm88a> ZDB-PUB-060503-2; (lethal (sensu genetics)) pup<tk62/tk62> ZDB-PUB-060503-2; 7 more
- mia3: (dead) mia3<mw92/mw92> ZDB-PUB-210114-16; (decreased life span) mia3<mw92/mw92> ZDB-PUB-210114-16
- foxc1a: (decreased length) foxc1a<nju19/nju19> ZDB-PUB-150301-7; (decreased amount) foxc1a<ua1017/ua1017> (AB) ZDB-PUB-220728-10; (dead) foxc1a<el543/el543> ZDB-PUB-180520-1; 3 more
- nr1h3: (decreased amount) WT + MO2-nr1h3 ZDB-PUB-151003-6
- pde10a: (decreased amount) WT + MO1-pde10a ZDB-PUB-201123-10
- cyp1b1: (increased behavioural activity) cyp1b1<wh5/wh5> (AB) ZDB-PUB-250202-3; (decreased distance whole organism) cyp1b1<wh5/wh5> (AB) ZDB-PUB-250202-3
- ep300a: (has fewer parts of type pectoral fin) gib1002Tg + MO4-ep300a ZDB-PUB-180208-2
- strip2: (decreased amount) WT + MO1-strip2 ZDB-PUB-160429-11
- map3k20b: (decreased amount) map3k20b<zf4005/zf4005> (AB) ZDB-PUB-231208-7
- unm_t30473: (bent) unm_t30473<t30473> (TU) ZDB-PUB-060606-1
- fmr1 (fragile X messenger ribonucleoprotein 1): (increased amount) fmr1<hu2787/hu2787> ZDB-PUB-151205-1; (mRNA modification increased occurrence) fmr1<hu2787/hu2787> ZDB-PUB-151205-1; (decreased amount) fmr1<sib7/sib7> (AB) ZDB-PUB-200213-5; 1 more
- cacna1da: (decreased amount) cacna1da<sa17298/+> ZDB-PUB-201020-17; (unbalanced) cacna1da<tc323d/tc323d> ZDB-PUB-970210-34; (decreased behavioural activity) cacna1da<tc323d/tc323d> ZDB-PUB-970210-34; 2 more
- qdpra: (phenylalanine increased amount) AB + MO1-qdpra ZDB-PUB-190418-19; (taurine decreased amount) AB + MO1-qdpra ZDB-PUB-190418-19; (decreased pigmentation) AB + MO1-qdpra ZDB-PUB-190418-19; 1 more
- mir34a: (increased fertility) mir34a<hza51/hza51> ZDB-PUB-171214-1
- slc18a2: (increased amount) slc18a2<zf3752/zf3752> ZDB-PUB-210818-11; (decreased amount) slc18a2<zf3752/zf3752> ZDB-PUB-210818-11; ((5-hydroxyindol-3-yl)acetic acid increased amount) slc18a2<zf3752/zf3752> ZDB-PUB-210818-11; 2 more
- kitlga: (lacks all parts of type melanocyte) WT + MO1-kitlga ZDB-PUB-130211-11; (lacks all parts of type melanocyte) kitlga<tc244b/tc244b> ZDB-PUB-130211-11
- doc: (viability) doc<tc233a/tc233a> ZDB-PUB-970210-9; (lethal (sensu genetics)) doc<tc233a/tc233a> ZDB-PUB-060503-2; (lethal (sensu genetics)) doc<tt258/tt258> ZDB-PUB-060503-2; 2 more
- knz: (dead) knz<tft78/tft78> (AB) ZDB-PUB-110119-23
- gnrh2: (decreased amount) gnrh2<zf3139/zf3139> ZDB-PUB-190406-19; (increased amount) gnrh2<zf3139/zf3139> ZDB-PUB-190406-19; (increased length) gnrh2<zf3139/zf3139> ZDB-PUB-190406-19; 1 more
- atg5: (morphology) TU + MO1-atg5 ZDB-PUB-111122-13; (decreased amount) AB + MO1-atg5 ZDB-PUB-210418-12; (decreased amount) AB + MO4-atg5 ZDB-PUB-140321-6; 11 more
- fbxl15: (wholly dorsalized) TU + MO1-fbxl15 + MO5-tp53 ZDB-PUB-110524-36; (wholly dorsalized) TU + MO1-fbxl15 ZDB-PUB-110524-36
- unm_m408: (shape) unm_m408<m408> (AB) ZDB-PUB-060503-2
- wnt9a: (decreased amount) WT + MO1-wnt9a ZDB-PUB-130710-93; (increased amount) s843Tg; w141Tg + MO2-wnt9a ZDB-PUB-161103-1
- rcor1: (increased amount) rcor1<sbu54/sbu54> ZDB-PUB-190714-6; (decreased amount) rcor1<sbu54/sbu54> ZDB-PUB-190714-6
- dhx30: (decreased amount) dhx30<zf3562/zf3562> (AB) ZDB-PUB-210523-1; (circadian sleep/wake cycle disrupted) dhx30<zf3562/zf3562> (AB) ZDB-PUB-210523-1; (decreased amount) dhx30<zf3562/+> (AB) ZDB-PUB-210523-1; 2 more
- nostrin: (edematous) AB + MO4-nostrin ZDB-PUB-130904-20
- cspg4: (anterior-posterior axis decreased length) AB + MO1-cspg4 ZDB-PUB-200403-244; (anterior-posterior axis decreased length) AB + MO2-cspg4 ZDB-PUB-200403-244; (anterior-posterior axis decreased length) AB + MO1-cspg4 + MO2-cspg4 ZDB-PUB-200403-244; 2 more
- ak9: (anterior-posterior axis curved) AB + MO1-ak9 ZDB-PUB-140821-3
- kap: (lethal (sensu genetics)) kap<ty236a/ty236a> ZDB-PUB-060503-2
- hsd3b1: (increased pigmentation) WT + MO1-hsd3b1 ZDB-PUB-150515-1
- rsad2 (radical S-adenosyl methionine domain containing 2): (decreased amount) rsad2<zf4050/zf4050> (AB) ZDB-PUB-240105-17; (increased amount) rsad2<zf4050/zf4050> (AB) ZDB-PUB-240105-17; (cholesterol increased amount) rsad2<zf4050/zf4050> (AB) ZDB-PUB-240105-17
- mc4r: (increased length) mc4r<sa149/sa149> ZDB-PUB-120727-21
- faap24: (decreased life span) faap24<hg75/hg75> ZDB-PUB-181213-8
- mios: (decreased amount) TL + MO1-mios ZDB-PUB-210112-2
- pal: (shape) pal<m482> (AB) ZDB-PUB-060503-2
- tp53inp1: (increased amount) jh1Tg; jh2Tg + MO1-tp53inp1 ZDB-PUB-160311-1
- rrm1: (shape) rrm1<hi318Tg> ZDB-PUB-060503-2; (sigmoid) rrm1<hi318Tg/hi318Tg> ZDB-PUB-020521-9; (shape) rrm1<hi2729aTg> ZDB-PUB-060503-2
- mpl: (decreased amount) mpl<sm10/sm10> (AB) ZDB-PUB-161105-10
- cyp17a1: (lipid increased amount) cyp17a1<ihb144/ihb144> ZDB-PUB-190627-11; (absent) cyp17a1<sa22316/sa22316> ZDB-PUB-201002-190; (decreased amount) AB + MO2-cyp17a1 ZDB-PUB-201002-190
- ncstn: (shape) ncstn<hi1384Tg> ZDB-PUB-060503-2; (decreased pigmentation) AB/TL + MO2-ncstn ZDB-PUB-220113-5
- trim69 (tripartite motif containing 69): (increased amount) WT + MO1-trim69 ZDB-PUB-160401-5
- col6a1: (decreased size) WT + MO1-col6a1 ZDB-PUB-140524-7; (hypoplastic) AB + MO1-col6a1 ZDB-PUB-100330-28; (decreased size) AB + MO1-col6a1 ZDB-PUB-100330-28; 2 more
- dbt: (viability) dbt<ti274/ti274> ZDB-PUB-970210-34; (movement behavioral quality) WT + MO1-dbt ZDB-PUB-111115-1; (viability) dbt<ti274/ti274> ZDB-PUB-111115-1; 3 more
- kcnj13 (potassium inwardly rectifying channel subfamily J member 13): (quality) kcnj13<tc271d> ZDB-PUB-060503-2; (quality) kcnj13<td15> ZDB-PUB-060503-2; (quality) kcnj13<ty7> ZDB-PUB-060503-2; 1 more
- cgnb: (decreased amount) AB + MO1-cgnb ZDB-PUB-220524-5; (increased amount) AB + MO1-cgnb ZDB-PUB-220524-5
- epas1b (endothelial PAS domain protein 1b): (decreased amount) WT + MO1-epas1b ZDB-PUB-140708-1
- hif1ab (hypoxia inducible factor 1 subunit alpha b): (increased amount) hif1ab<bns90/+> ZDB-PUB-190405-15; (decreased amount) hif1ab<bns90/bns90> ZDB-PUB-190405-15; (decreased amount) WT + MO4-hif1ab ZDB-PUB-180722-24; 3 more
- adcy9a (adenylate cyclase 9a): (viability) AB + MO1-adcy9 ZDB-PUB-200424-1; (increased amount) AB + MO1-adcy9 ZDB-PUB-200424-1; (decreased amount) AB + MO1-adcy9 ZDB-PUB-200424-1; 1 more
- cyp20a1: (decreased pigmentation) cyp20a1<wh61/wh61> (AB) ZDB-PUB-211216-7; (increased behavioural activity) TL + MO1-cyp20a1 ZDB-PUB-160209-9
- prps1a: (decreased amount) prps1a<la015591Tg/la015591Tg> ZDB-PUB-160720-9
- cfap298: (shape) cfap298<tm304> ZDB-PUB-060503-2; (shape) cfap298<hi3764Tg> ZDB-PUB-060503-2; (bent) cfap298<hi3764Tg> ZDB-PUB-060503-2; 2 more
- eif3c: (degenerate) AB/TU + MO1-eif3c ZDB-PUB-100601-7; (deformed) AB/TU + MO1-eif3c ZDB-PUB-100601-7; (morphology) AB/TU + MO1-eif3c ZDB-PUB-100601-7; 1 more
- slc7a3a: (absent) slc7a3a<ihb202Tg/ihb202Tg> ZDB-PUB-140819-5; (decreased size) slc7a3a<ihb202Tg/ihb202Tg> ZDB-PUB-140819-5; (decreased amount) slc7a3a<ihb202Tg/+> ZDB-PUB-140819-5
- tmem234: (decreased amount) ki1Tg + MO2-tmem234 ZDB-PUB-150918-11; (decreased amount) ki1Tg + MO1-tmem234 ZDB-PUB-150918-11; (decreased amount) ki1Tg + MO1-tmem234 + MO4-tp53 ZDB-PUB-150918-11
- ttll11 (tubulin tyrosine ligase-like family, member 11): (deformed) AB + CRISPR2-ttll11 + CRISPR3-ttll11 + CRISPR4-ttll11 ZDB-PUB-221123-9; (semi-viable) ttll11<zf3547/zf3547> ZDB-PUB-210528-2; (viability) ttll11<zf3547/zf3547> ZDB-PUB-210528-2; 2 more
- unm_ts299a: (viability) unm_ts299a<ts299a/ts299a> ZDB-PUB-970210-34; (decreased mobility) unm_ts299a<ts299a/ts299a> ZDB-PUB-970210-34
- adgrl3.1: (increased behavioural activity) AB/EKW + MO2-adgrl3.1 ZDB-PUB-120418-4; (increased behavioural activity) AB/EKW + MO1-adgrl3.1 ZDB-PUB-120418-4
- ap3d1: (melanocyte decreased amount) ap3d1<j1136i/j1136i> (AB) ZDB-PUB-220712-13; (melanocyte decreased amount) AB + CRISPR1-ap3d1 + CRISPR2-ap3d1 ZDB-PUB-220712-13; (decreased amount) ap3d1<j1136i/j1136i> (AB) ZDB-PUB-220712-13
- mb: (dead) WT + MO1-mb ZDB-PUB-090424-13
- tdgf1: (increased amount) tdgf1<tz257/tz257> ZDB-PUB-110628-14; (decreased amount) tdgf1<tz257/tz257> ZDB-PUB-110628-14; (anterior-posterior axis curved) tdgf1<m134/m134> ZDB-PUB-150916-14; 13 more
- sema3fa: (increased weight) WIK + CRISPR1-sema3fa + CRISPR2-sema3fa ZDB-PUB-190122-2; (increased length) WIK + CRISPR1-sema3fa + CRISPR2-sema3fa ZDB-PUB-190122-2; (decreased amount) sema3fa<ca304/ca304> ZDB-PUB-210218-10; 1 more
- usp20: (decreased size) WT + MO1-usp20 ZDB-PUB-100105-30
- ret: (decreased amount) ret<ihb309/ihb309> ZDB-PUB-230724-43
- nus1: (decreased amount) WT + MO1-nus1 ZDB-PUB-210319-12; (swimming behavior process quality) WT + MO1-nus1 ZDB-PUB-210319-12
- cpsf1: (shape) cpsf1<hi2675Tg> ZDB-PUB-060503-2; (bent) cpsf1<hi2675Tg> ZDB-PUB-060503-2
- asic4b (acid sensing ion channel subunit family member 4b): (increased amount) WT + MO1-asic4b ZDB-PUB-180622-14
- igf1rb: (decreased length) WT + MO1-igf1rb + MO2-igf1rb ZDB-PUB-060531-4; (dead) WT + MO1-igf1rb + MO2-igf1rb ZDB-PUB-060531-4; (decreased size) WT + MO2-igf1rb ZDB-PUB-060531-4; 1 more
- agmo: (increased amount) jh1Tg; jh2Tg + MO1-agmo ZDB-PUB-160311-1
- tmem65: (decreased amount) WT + MO1-tmem65 ZDB-PUB-150926-8
- unm_tg292a: (shape) unm_tg292a<tg292a> ZDB-PUB-060503-2
- chchd10: (decreased amount) chchd10<mg4/mg4> (TL) ZDB-PUB-240912-7; (semi-viable) chchd10<mg4/mg4> (TL) ZDB-PUB-240912-7
- unm_t30419: (decreased length) unm_t30419<t30419> (TU) ZDB-PUB-060606-1
- stat4: (increased amount) AB/TU + MO1-stat4 ZDB-PUB-170304-2; (decreased amount) AB/TU + MO1-stat4 ZDB-PUB-170304-2; (increased amount) stat4<zf2070/zf2070> ZDB-PUB-170304-2
- gly: (dead) gly<rw616/rw616> ZDB-PUB-071009-7
- sqstm1: (decreased mobility) WT + MO4-sqstm1 ZDB-PUB-141121-2; (decreased mobility) WT + MO3-sqstm1 ZDB-PUB-141121-2
- marchf8: (decreased length) WT + MO1-marchf8 ZDB-PUB-140513-105
- usp43a: (decreased size) AB + MO1-usp43a ZDB-PUB-100105-30
- togaram1: (curved) togaram1<zh509/zh509> ZDB-PUB-200527-4; (curved) togaram1<zh510/zh510> ZDB-PUB-200527-4; (curved) togaram1<zh508/zh508> ZDB-PUB-200527-4
- gdf6a: (increased amount) gdf6a<s327/s327> ZDB-PUB-191226-14; (increased amount) gdf6a<s327/s327> ZDB-PUB-171230-1; (lethal (sensu genetics)) gdf6a<s327/s327> ZDB-PUB-090204-8
- tulp3: (decreased amount) tulp3<uf3/uf3>; li1Tg (AB/TL) ZDB-PUB-220410-4
- hkn: (viability) hkn<ta211/ta211> ZDB-PUB-970210-11; (shape) hkn<ta211/ta211> ZDB-PUB-970210-11; (shape) hkn<ta211/ta211> ZDB-PUB-060503-2; 1 more
- mitfa: (lacks parts or has fewer parts of type melanocyte) WT + MO1-mitfa ZDB-PUB-040810-9; (Melanin decreased amount) mitfa<w2/w2> (AB) ZDB-PUB-170214-137; (melanocyte absent) mitfa<w2/w2> ZDB-PUB-210114-18; 5 more
- pxna: (decreased amount) WT + MO2-pxna ZDB-PUB-160310-11
- cyld: (dead) cyld<zf3543/zf3543> ZDB-PUB-210514-7
- sf3b5: (necrotic) sf3b5<hi2271Tg/hi2271Tg> ZDB-PUB-040708-1; (shape) sf3b5<hi2271Tg> ZDB-PUB-060503-2; (viability) sf3b5<hi2271Tg/hi2271Tg> ZDB-PUB-040708-1
- drosha: (decreased amount) drosha<sfc22/sfc22>; s843Tg; sd2Tg ZDB-PUB-180118-15; (dead) drosha<sfc22/sfc22>; s843Tg; sd2Tg ZDB-PUB-180118-15; (decreased life span) drosha<sfc22/sfc22>; s843Tg; sd2Tg ZDB-PUB-180118-15
- cald1a: (decreased amount) cald1a<sa16974/sa16974> ZDB-PUB-230602-32
- magoh: (increased amount) magoh<oz37/oz37> ZDB-PUB-200606-31; (decreased amount) magoh<oz37/oz37> ZDB-PUB-200606-31; (paralysed) magoh<oz37/oz37> ZDB-PUB-200606-31; 3 more
- nfe2l2b: (increased amount) TL + MO1-nfe2l2b ZDB-PUB-170607-5
- rad21a: (morphology) AB + MO2-rad21a ZDB-PUB-070629-1; (decreased length) rad21a<hi2529Tg> ZDB-PUB-141108-5; (decreased length) WT + MO2-rad21a ZDB-PUB-141108-5; 16 more
- pygmb: (glycogen increased amount) AB + MO1-pygmb ZDB-PUB-191121-12
- vit: (decreased length) AB + MO1-vit ZDB-PUB-171205-16
- ciao1: (decreased length) ciao1<hsi21/hsi21> (AB) ZDB-PUB-240227-9; (dead) ciao1<hsi21/hsi21> (AB) ZDB-PUB-240227-9; (decreased amount) ciao1<hsi21/hsi21> (AB) ZDB-PUB-240227-9
- neflb: (malformed) AB + MO1-neflb + MO4-tp53 ZDB-PUB-181221-6; (malformed) AB + MO1-neflb ZDB-PUB-181221-6
- ddc (dopa decarboxylase): (decreased length) AB/TU + MO1-ddc ZDB-PUB-130903-34
- wt1b: (increased curvature) AB/TU + MO2-wt1b ZDB-PUB-070806-12; (increased curvature) AB/TU + MO1-wt1b ZDB-PUB-070806-12; (decreased amount) wt1b<li14/+> (AB/TU) ZDB-PUB-220129-3
- csad: (dead) AB + MO2-csad ZDB-PUB-120822-36; (dead) AB + MO1-csad ZDB-PUB-120822-36; (taurine decreased amount) csad<sa9430/sa9430> ZDB-PUB-170608-17
- sos2: (decreased life span) WT + MO1-sos2 ZDB-PUB-161207-4; (decreased length) WT + MO1-sos2 ZDB-PUB-161207-4
- unm_tm267b: (shape) unm_tm267b<tm267b> ZDB-PUB-060503-2
- spi1a: (increased amount) spi1a<hkz25/hkz25>; zdf11Tg/zdf11Tg ZDB-PUB-161215-22
- elavl4: (absent) elavl4<os55/os55> (AB/TL) ZDB-PUB-171025-5
- kif20a: (decreased length) WT + MO1-kif20a ZDB-PUB-180123-13; (decreased amount) WT + MO1-kif20a ZDB-PUB-180123-13
- adpgk: (decreased length) AB + MO2-adpgk ZDB-PUB-191005-6; (dorsalized) AB + MO2-adpgk + MO4-tp53 ZDB-PUB-191005-6; (glucose decreased amount) AB + MO2-adpgk ZDB-PUB-191005-6; 13 more
- ori: (shape) ori<m769> (AB) ZDB-PUB-060503-2
- ect2: (viability) ect2<hi3820aTg/hi3820aTg> ZDB-PUB-040708-1; (decreased size) ect2<hi3820aTg/hi3820aTg> ZDB-PUB-040708-1; (necrotic) ect2<hi3820aTg/hi3820aTg> ZDB-PUB-040708-1; 1 more
- unm_tft18: (dead) unm_tft18<tft18/tft18> (AB) ZDB-PUB-110119-23
- wir: (immobile) wir<tm15d/tm15d> ZDB-PUB-970210-34; (viability) wir<ty44a/ty44a> ZDB-PUB-970210-11; (shape) wir<tm15d/tm15d> ZDB-PUB-060503-2; 11 more
- unm_tc318e: (wholly ventralized) unm_tc318e<tc318e> ZDB-PUB-060503-2
- ruz: (lethal (sensu genetics)) ruz<tk258/tk258> ZDB-PUB-060503-2; (viability) ruz<tk258/tk258> ZDB-PUB-970210-34
- ddx19a: (decreased amount) AB + MO1-ddx19a ZDB-PUB-190125-2
- hexim1 (HEXIM P-TEFb complex subunit 1): (absent) WT + MO1-hexim1 ZDB-PUB-190612-6
- septin9a: (viability) WT + MO1-septin9a ZDB-PUB-100601-5; (increased curvature) WT + MO2-septin9a ZDB-PUB-100601-5; (decreased length) WT + MO1-septin9a ZDB-PUB-100601-5; 3 more
- gtf3c5: (decreased area) AB + CRISPR2-gtf3c5 ZDB-PUB-240324-6; (decreased length) AB + CRISPR2-gtf3c5 ZDB-PUB-240324-6; (decreased length) AB + CRISPR1-gtf3c5 ZDB-PUB-240324-6; 1 more
- tsc22d3: (anterior-posterior axis shortened) AB + MO1-tsc22d3 ZDB-PUB-130610-58; (posterior region decreased size) AB + MO1-tsc22d3 ZDB-PUB-130610-58; (wholly dorsalized) AB + MO1-tsc22d3 ZDB-PUB-130610-58
- gcgrb: (decreased amount) gcgrb<vu601/vu601> ZDB-PUB-151009-4
- unm_tt209a: (curved) unm_tt209a<tt209a> ZDB-PUB-060503-2; (shape) unm_tt209a<tt209a> ZDB-PUB-060503-2
- slc24a5: (Melanin decreased amount) slc24a5<b1/b1> (AB) ZDB-PUB-170214-137; (Melanin decreased amount) slc24a5<unspecified/unspecified> ZDB-PUB-200422-76; (decreased pigmentation) slc24a5<unspecified/unspecified> ZDB-PUB-200422-76; 1 more
- glo1: (methylglyoxal increased amount) glo1<zf3029/zf3029> ZDB-PUB-190621-2; (omega-9 fatty acid increased amount) glo1<zf3029/zf3029> ZDB-PUB-190621-2; (absent) glo1<zf3029/zf3029> ZDB-PUB-190621-2; 4 more
- agbl2: (decreased amount) WT + MO2-agbl2 ZDB-PUB-190323-4; (decreased size) WT + MO2-agbl2 + MO4-tp53 ZDB-PUB-190323-4; (morphology) WT + MO2-agbl2 + MO4-tp53 ZDB-PUB-190323-4; 4 more
- cep55l: (decreased life span) cep55l<e48/e48> ZDB-PUB-150211-5
- pus1: (increased amount) AB + MO1-pus1 ZDB-PUB-160319-6
- dnmt1: (macromolecule methylation decreased occurrence) dnmt1<s904/s904> ZDB-PUB-150108-8; (DNA-methyltransferase activity decreased occurrence) s870Tg + MO4-dnmt1 ZDB-PUB-170909-7; (increased amount) s870Tg + MO4-dnmt1 ZDB-PUB-170909-7; 1 more
- mib2: (decreased amount) mib2<chi3/chi3> ZDB-PUB-151101-5; (decreased amount) mib2<chi3/+> ZDB-PUB-151101-5
- aldh1a2: (lacks all parts of type pectoral fin cartilage) aldh1a2<i26/i26> ZDB-PUB-011002-4; (lacks all parts of type ceratobranchial 5 cartilage) aldh1a2<i26/i26> ZDB-PUB-011002-4; (lacks all parts of type ceratobranchial 4 cartilage) aldh1a2<i26/i26> ZDB-PUB-011002-4; 7 more
- cxcr4a: (decreased amount) cxcr4a<um20/um20>; s870Tg ZDB-PUB-190821-8; (increased amount) AB + MO2-cxcr4a ZDB-PUB-170714-14
- smyhc1: (decreased amount) smyhc1<mb17/mb17> ZDB-PUB-200110-5; (decreased life span) smyhc1<stl584/+> ZDB-PUB-201006-8; (dead) smyhc1<stl584/+> ZDB-PUB-201006-8; 10 more
- rpl5a: (increased amount) AB + MO1-rpl5a ZDB-PUB-160311-5; (decreased amount) AB + MO1-rpl5a ZDB-PUB-160311-5
- tem: (shape) tem<m657> (AB) ZDB-PUB-060503-2
- rcan3: (increased amount) WT + MO1-rcan3 ZDB-PUB-240107-4; (decreased amount) WT + MO1-rcan3 ZDB-PUB-240107-4
- myo7aa: (increased amount) myo7aa<hn14/hn14> (TU) ZDB-PUB-240731-6; (decreased amount) myo7aa<hn14/hn14> (TU) ZDB-PUB-240731-6; (decreased amount) myo7aa<hn13/hn13> (TU) ZDB-PUB-240731-6; 12 more
- gdnfa: (decreased amount) AB + CRISPR1-gdnfa + CRISPR2-gdnfa + CRISPR3-gdnfa + CRISPR4-gdnfa + CRISPR5-gdnfa ZDB-PUB-200626-10; (decreased amount) ot80Tg + CRISPR1-gdnfa + CRISPR2-gdnfa + CRISPR3-gdnfa + CRISPR4-gdnfa + CRISPR5-gdnfa (AB) ZDB-PUB-200626-10; (increased amount) ot80Tg + CRISPR1-gdnfa + CRISPR2-gdnfa + CRISPR3-gdnfa + CRISPR4-gdnfa + CRISPR5-gdnfa (AB) ZDB-PUB-200626-10
- rarga: (decreased size) WT + MO1-rarga + MO3-rarga ZDB-PUB-191212-12; (decreased size) WT + MO1-rarga ZDB-PUB-191212-12; (decreased size) WT + MO3-rarga ZDB-PUB-191212-12; 1 more
- brd2a: (apoptotic process decreased occurrence) AB + MO3-brd2a ZDB-PUB-170528-4; (decreased amount) AB + MO3-brd2a ZDB-PUB-170528-4
- tbx5a: (dead) twu34Tg + MO1-tbx5a ZDB-PUB-151216-24; (lacks parts or has fewer parts of type pectoral fin) WT + MO1-tbx5a ZDB-PUB-020913-3; (semi-lethal (sensu genetics)) WT + MO1-tbx5a ZDB-PUB-080801-8; 5 more
- wfikkn1: (increased amount) wfikkn1<osu2/osu2> ZDB-PUB-220405-24; (decreased amount) wfikkn1<osu2/osu2> ZDB-PUB-220405-24
- mic: (decreased length) mic<tm329/tm329> ZDB-PUB-970210-16
- unm_tv205x: (decreased length) unm_tv205x<tv205x> (TU) ZDB-PUB-060503-2
- mre11a: (viability) WT + CRISPR3-mre11a ZDB-PUB-220303-31; (decreased thickness) WT + CRISPR3-mre11a ZDB-PUB-220303-31; (decreased length) mre11a<kh56/kh56> ZDB-PUB-210815-5; 1 more
- unm_swuv26d: (bent) unm_swuv26d<swuv26d/swuv26d> (AB/TU) ZDB-PUB-150401-7
- dyrk1aa: (decreased amount) dyrk1aa<krb1/krb1> ZDB-PUB-190507-7; (increased amount) dyrk1aa<krb1/krb1> ZDB-PUB-190507-7
- inpp5e: (decreased pigmentation) AB/TU + MO1-inpp5e + MO4-tp53 ZDB-PUB-121010-30; (anatomical axis asymmetrical) AB/TU + MO1-inpp5e + MO4-tp53 ZDB-PUB-121010-30
- slc39a10: (increased amount) WT + MO1-slc39a10 ZDB-PUB-160610-8; (dorsal-ventral axis shortened) WT + MO1-slc39a10 + MO4-tp53 ZDB-PUB-160610-8; (dorsal-ventral axis shortened) WT + MO2-slc39a10 ZDB-PUB-160610-8
